Organism: Homo sapiens
Source: DIANA-TarBase v9

Targets supported by CLASH (5):
- COPS3 (COP9 signalosome subunit 3)
- SERBP1 (SERPINE1 mRNA binding protein 1)
- SNX12 (sorting nexin 12)
- STT3A (STT3 oligosaccharyltransferase complex catalytic subunit A)
- EWSR1 (EWS RNA binding protein 1)

Targets supported by CLASH, PAR-CLIP (1):
- HNRNPL (heterogeneous nuclear ribonucleoprotein L)

Targets supported by Chimeric fragments (2):
- SEC24A (SEC24 homolog A, COPII component)
- MPRIP (myosin phosphatase Rho interacting protein)

Targets supported by ELISA, Luciferase Reporter Assay, qPCR (1):
- SERPINA1 (serpin family A member 1)

Targets supported by HITS-CLIP (125):
- ABCB1 (ATP binding cassette subfamily B member 1)
- ADCYAP1R1 (ADCYAP receptor type I)
- ALDH5A1 (aldehyde dehydrogenase 5 family member A1)
- ANKRD17 (ankyrin repeat domain 17)
- ANXA11 (annexin A11)
- AP1B1 (adaptor related protein complex 1 subunit beta 1)
- AQP1 (aquaporin 1 (Colton blood group))
- ARHGEF12 (Rho guanine nucleotide exchange factor 12)
- ARHGEF18 (Rho/Rac guanine nucleotide exchange factor 18)
- ARID2 (AT-rich interaction domain 2)
- ASXL2 (ASXL transcriptional regulator 2)
- ATP2B1 (ATPase plasma membrane Ca2+ transporting 1)
- BCL11B (BCL11 transcription factor B)
- BLNK (B cell linker)
- BSN (bassoon presynaptic cytomatrix protein)
- CACNG7 (calcium voltage-gated channel auxiliary subunit gamma 7)
- CALM1 (calmodulin 1)
- CAPZB (capping actin protein of muscle Z-line subunit beta)
- CASKIN1 (CASK interacting protein 1)
- CDR2L (cerebellar degeneration related protein 2 like)
- CHD7 (chromodomain helicase DNA binding protein 7)
- CHMP1B (charged multivesicular body protein 1B)
- CLSTN3 (calsyntenin 3)
- COG4 (component of oligomeric golgi complex 4)
- COL5A3 (collagen type V alpha 3 chain)
- CPSF1 (cleavage and polyadenylation specific factor 1)
- CREB1 (cAMP responsive element binding protein 1)
- CREBBP (CREB binding lysine acetyltransferase)
- CRISPLD1 (cysteine rich secretory protein LCCL domain containing 1)
- CYLD (CYLD lysine 63 deubiquitinase)
- DERPC (DERPC proline and glycine rich nuclear protein)
- DNAJB12 (DnaJ heat shock protein family (Hsp40) member B12)
- EIF3G (eukaryotic translation initiation factor 3 subunit G)
- ELFN2 (extracellular leucine rich repeat and fibronectin type III domain containing 2)
- ENSG00000250424
- ENSG00000262660
- ENSG00000284431
- FBXO3 (F-box protein 3)
- FMNL1 (formin like 1)
- FMNL2 (formin like 2)
- FSTL1 (follistatin like 1)
- GATA3 (GATA binding protein 3)
- GGT1 (gamma-glutamyltransferase 1)
- GNL3L (G protein nucleolar 3 like)
- HEATR5A (HEAT repeat containing 5A)
- HIC1 (HIC ZBTB transcriptional repressor 1)
- IL6R (interleukin 6 receptor)
- INTS1 (integrator complex subunit 1)
- INTS9 (integrator complex subunit 9)
- ISLR (immunoglobulin superfamily containing leucine rich repeat)
- ITGB2 (integrin subunit beta 2)
- ITPR1 (inositol 1,4,5-trisphosphate receptor type 1)
- ITSN1 (intersectin 1)
- IVNS1ABP (influenza virus NS1A binding protein)
- JADE2 (jade family PHD finger 2)
- LAMB1 (laminin subunit beta 1)
- LANCL2 (LanC like glutathione S-transferase 2)
- LNPEP (leucyl and cystinyl aminopeptidase)
- LRP1 (LDL receptor related protein 1)
- MDM4 (MDM4 regulator of p53)
- MFAP3L (microfibril associated protein 3 like)
- MRPL40 (mitochondrial ribosomal protein L40)
- MRTFA (myocardin related transcription factor A)
- MTHFS (methenyltetrahydrofolate synthetase)
- MYH11 (myosin heavy chain 11)
- NBEAL2 (neurobeachin like 2)
- NDC1 (NDC1 transmembrane nucleoporin)
- NDFIP1 (Nedd4 family interacting protein 1)
- NHERF1 (NHERF family PDZ scaffold protein 1)
- NOS1 (nitric oxide synthase 1)
- NR3C1 (nuclear receptor subfamily 3 group C member 1)
- NRDC (nardilysin convertase)
- NRIP1 (nuclear receptor interacting protein 1)
- NSD1 (nuclear receptor binding SET domain protein 1)
- NUAK1 (NUAK family kinase 1)
- NUCB2 (nucleobindin 2)
- NUDT8 (nudix hydrolase 8)
- PARP4 (poly(ADP-ribose) polymerase family member 4)
- PCDH17 (protocadherin 17)
- PCOLCE (procollagen C-endopeptidase enhancer)
- PHF2 (PHD finger protein 2)
- PHF3 (PHD finger protein 3)
- PLCE1 (phospholipase C epsilon 1)
- POLR2F (RNA polymerase II, I and III subunit F)
- POU6F2 (POU class 6 homeobox 2)
- RARB (retinoic acid receptor beta)
- RBFOX2 (RNA binding fox-1 homolog 2)
- RBM14 (RNA binding motif protein 14)
- RBM4 (RNA binding motif protein 4)
- RBM42 (RNA binding motif protein 42)
- RIMS1 (regulating synaptic membrane exocytosis 1)
- RPL36 (ribosomal protein L36)
- RPS29 (ribosomal protein S29)
- RPS6KB1 (ribosomal protein S6 kinase B1)
- SERPINE1 (serpin family E member 1)
- SEZ6L (seizure related 6 homolog like)
- SGSM3 (small G protein signaling modulator 3)
- SLC24A2 (solute carrier family 24 member 2)
- SLC25A10 (solute carrier family 25 member 10)
- SLC71A2 (solute carrier family 71 member 2)
- SNRPD3 (small nuclear ribonucleoprotein D3 polypeptide)
- SNRPE (small nuclear ribonucleoprotein polypeptide E)
- SNX27 (sorting nexin 27)
- SP4 (Sp4 transcription factor)
- SPAG9 (sperm associated antigen 9)
- SPARC (secreted protein acidic and cysteine rich)
- SREBF2 (sterol regulatory element binding transcription factor 2)
- SS18L2 (SS18 like 2)
- ST20-MTHFS (ST20-MTHFS readthrough)
- SUPT6H (SPT6 homolog, histone chaperone and transcription elongation factor)
- TOP3B (DNA topoisomerase III beta)
- TPST1 (tyrosylprotein sulfotransferase 1)
- TRAF7 (TNF receptor associated factor 7)
- TTF2 (transcription termination factor 2)
- TYRO3 (TYRO3 protein tyrosine kinase)
- UNC5D (unc-5 netrin receptor D)
- VIM (vimentin)
- VPS72 (vacuolar protein sorting 72 homolog)
- WASL (WASP like actin nucleation promoting factor)
- WDR53 (WD repeat domain 53)
- WWP2 (WW domain containing E3 ubiquitin protein ligase 2)
- YTHDC1 (YTH N6-methyladenosine RNA binding protein C1)
- ZNF516 (zinc finger protein 516)
- ZNF697 (zinc finger protein 697)
- ZXDC (ZXD family zinc finger C)

Targets supported by HITS-CLIP, PAR-CLIP (15):
- ZBTB4 (zinc finger and BTB domain containing 4)
- EIF4G2 (eukaryotic translation initiation factor 4 gamma 2)
- TRPS1 (transcriptional repressor GATA binding 1)
- WAPL (WAPL cohesin release factor)
- LMO7 (LIM domain 7)
- ZNF652 (zinc finger protein 652)
- SNRPF (small nuclear ribonucleoprotein polypeptide F)
- PABPC1 (poly(A) binding protein cytoplasmic 1)
- MFAP1 (microfibril associated protein 1)
- SMG1 (SMG1 nonsense mediated mRNA decay associated PI3K related kinase)
- HNRNPUL1 (heterogeneous nuclear ribonucleoprotein U like 1)
- CHTF8 (chromosome transmission fidelity factor 8)
- ARL6IP1 (ARL6 interacting reticulophagy regulator 1)
- MRPL51 (mitochondrial ribosomal protein L51)
- RCOR1 (REST corepressor 1)

Targets supported by Luciferase Reporter Assay (1):
- CD44 (CD44 molecule (IN blood group))

Targets supported by PAR-CLIP (431):
AAMP, ABCF2, ABHD14B, ABT1, ACE, ACIN1, ACLY, ACVR1B, ADGRL2, ADISSP, ADNP, AHCY, AHCYL1, AHNAK, AKIRIN1, ALCAM, ANKRD52, ANP32A, ANP32B, AP2B1, AP3D1, ARHGDIA, ARID1A, ARPC2, ASH1L,
ASH2L, ASXL1, ATAD3C, ATG16L1, ATN1, ATP6AP1, ATXN2L, AUTS2, AXL, B4GALT1, BAG6, BAX, BAZ2A, BCAP31, BCL9L, BCORL1, BIRC5, BLTP2, BRD2, BTBD1, CALD1, CALR, CANT1, CAP2, CBX6,
CCND1, CCNY, CD24, CD68, CERS2, CES2, CFL1, CHAF1A, CHD3, CHID1, CHPF2, CHST3, CIAO1, CIZ1, CKAP2L, CKAP4, CLN6, CLPTM1, CLSTN1, CMPK1, CNP, COL6A2, COLGALT1, COX8A, CPEB4,
CPSF6, CPSF7, CRAT, CRTAP, CRTC2, CSNK1A1, CTDSP1, CTNNB1, CTNND1, DAG1, DCAF8, DCP1A, DCTPP1, DDX39B, DDX6, DGKZ, DGUOK, DHCR24, DHX30, DIRAS1, DNAJA1, DNM2, DR1, DUSP1, DYNC1H1,
EEF1G, EIF3B, EIF4A2, EIF4A3, ELK4, ENSG00000284292, ESPL1, FADS2, FASN, FAU, FBXL18, FKBP4, FKBPL, FLNA, FLNB, FOXK1, FUBP1, GABARAPL2, GABPB1, GANAB, GARS1, GATAD2A, GBA1, GCN1, GET3,
GIGYF1, GNAI2, GNAI3, GNB1, GNL1, GPC1, GPHRB, GPR108, GRAP2, GRB2, GTF2A1, GTF2F1, GTPBP2, GTSE1, H1-0, H4C11, H4C5, HACD3, HDAC3, HDGFL2, HDHD5, HERC2, HIC2, HIF1AN, HIPK2,
HMGA2, HNRNPDL, HNRNPF, HNRNPU, HNRNPUL2, HOXA3, HOXB8, HS3ST4, HSD17B10, HSP90AB1, HUWE1, HYOU1, IGF1R, IL17RA, ILF3, INTS3, IP6K2, IRF2BP2, IRF2BPL, ISY1-RAB43, ITGA3, JARID2, KDM3B, KHSRP, KIDINS220,
KIF23, KIF2C, KIRREL1, KLF3, KLF5, KLHDC10, KLHL20, KMT2D, KRR1, LAMA1, LASP1, LCOR, LMNA, LOC128125822, LRP10, MAP2K4, MAP2K6, MAP2K7, MAP4, MAPK1, MAPK8IP3, MAPKAP1, MAPKAPK2, MAPKAPK3, MAPRE1,
MASTL, MBD3, MBNL1, MEPCE, METAP2, MFSD12, MGAT1, MGAT2, MIER3, MLF2, MLLT6, MLXIP, MRC2, MRPL4, MT-CO1, MTCL1, MTF1, MYH9, MYO5A, NAV1, NCAPG2, NDUFS2, NDUFS4, NDUFV2, NEDD8,
NEK2, NEO1, NEURL4, NFATC3, NFE2L1, NIPBL, NKRF, NKTR, NONO, NOTCH3, NRP1, NT5C3B, NUDT21, NUDT3, NUFIP2, NUMA1, ORMDL3, OS9, P4HB, PABPC4, PABPN1, PAICS, PALLD, PALM2AKAP2, PCBD1,
PCSK6, PDCD11, PDGFB, PDHB, PDIA3, PDLIM1, PEX14, PFKFB3, PFN1, PIGO, PIM1, PKM, PLBD2, PLEC, PLOD1, PNMA1, PNN, POLD1, POMT2, PPP1CA, PPP1R11, PPP1R9B, PRCC, PRKAG1, PRKDC,
PRMT1, PRPF6, PRPF8, PRRC2A, PRRC2B, PRTG, PSAP, PSMD1, PTGES3, PTMS, PTPRQ, PURA, PXMP4, PXN, R3HDM2, RAB22A, RAB3GAP1, RAB5C, RAB6A, RAF1, RBM12, RBM15B, RBM25, RBM27, RCC1,
RERE, RETREG2, RETREG3, RFX5, RGS2, RHOT2, RNF10, RNF167, RNF20, RNF227, RNPEPL1, RORA, RPL11, RPL24, RPL32, RPL36AL, RPL8, RPS25, RPS3, RPS9, RSBN1L, RTN4, S100A11, S100A13, SACK1H,
SAMD4B, SAP18, SATB2, SCAF1, SCAMP5, SDC2, SDC3, SDE2, SEM1, SEMA4C, SEMA7A, SENP5, SEPTIN3, SEPTIN9, SERINC3, SETD1A, SETD2, SF3B4, SHC1, SHISA5, SIN3A, SLC4A2, SLC9A1, SMARCA4, SMARCD1,
SMYD5, SNRPA, SORBS1, SP1, SPCS1, SPEG, SPEN, SPRED2, SRM, SRRM2, SRRT, SRSF9, SSH1, SSU72, STARD7, SUFU, SUN1, SUN2, SYNPO, TAF1, TCF20, TFRC, THOP1, TIMP1, TKT,
TLE5, TM9SF4, TMED10, TMEM123, TMEM134, TMEM259, TMEM63A, TMEM64, TMOD3, TNFRSF1A, TNRC6A, TNRC6B, TRIM36, TRNP1, TRRAP, TSR1, TTPAL, TUBB4B, UBA1, UBE2E1, UBE2Q1, UBN1, UNG, USP5, UTP3,
VAPA, VARS1, VCL, VMA12, VPS11, WDR82, WDR83OS, WHR1, WIPF2, WIZ, WNK1, WRAP53, WWC1, XRCC1, YJU2, YLPM1, YWHAG, ZBTB10, ZBTB34, ZC3H18, ZCCHC3, ZDHHC3, ZFHX3, ZFP36L1, ZNF462,
ZNF609, ZNF711, ZNF827, ZNF830, ZRANB2, ZYX

Targets supported by Western Blot, qPCR (1):
ABCG2

Targets supported by qCLASH (12):
CCNYL1, DIP2B, EZR, FN1, GOLPH3, MAP3K9, PTPN12, TMEM170A, TOP2B, TRIT1, UBA6, YARS1

microRNA: hsa-miR-328-3p
